Organism: Rattus norvegicus
Source: miEAA, GO Annotations indirect mature

microRNAs (3):
- rno-miR-141-3p
- rno-miR-133a-5p
- rno-miR-93-5p

microRNA set: regulation of modification of synaptic structure (GO:1905244)
